# HSP90AA5P

Organism: Homo sapiens
Source: Enrichr library BioPlex 2017
Set type: proteins that physically interact with the named protein or belong to its complex
Resource: http://bioplex.hms.harvard.edu/

Genes (39):
AGO3, AKT3, AMACR, AURKB, AURKC, C1QL4, CDK11A, CDK13, CDK14, CDK15, CDK18, CDK3, CDK4, CDK6, CDK7, CDK8, CDK9, CDKL1, CDKL2, CDKL4, DDHD2, FKBP4, FKBP6, GBP2, ITK,
MAP2K2, MAP3K14, MAP3K6, MYLK4, PCBP1, PDIK1L, PSKH2, SMYD3, STIP1, STK11, STK32C, STK35, TESK2, YES1
